T cell, Fetal liver
Homo sapiens, CellMarker 2.0

Cell Ontology: CL:0000084
Papers: Early events in human T cell ontogeny. Phenotypic characterization and immunohistologic localization of T cell precursors in early human fetal tissues. The Journal of experimental medicine 1988 (PMID 2459287) | Comparative analysis of cell lineage differentiation during hepatogenesis in humans and mice at the single-cell transcriptome level. Cell research 2020 (PMID 32690901) | CD116+ fetal precursors migrate to the perinatal lung and give rise to human alveolar macrophages. The Journal of experimental medicine 2022 (PMID 35019940)
Tissue: Fetal liver
Condition: normal

Marker genes (7):
- TCRγδ: experiment (PMID 35019940)
- CD7 (CD7 molecule): experiment (PMID 2459287)
- CD3E (CD3 epsilon subunit of T-cell receptor complex): experiment (PMID 32690901)
- PTPRC (protein tyrosine phosphatase receptor type C): reported as CD45; experiment (PMID 2459287)
- TCRαβ: experiment (PMID 35019940)
- CD3D (CD3 delta subunit of T-cell receptor complex): experiment (PMID 32690901)
- CD3: experiment (PMID 35019940)
